Organism: Drosophila melanogaster
Source: Alliance of Genome Resources disease annotations
Evidence codes: IEA electronic annotation

Associated genes (29):
- Dcp-1 (Death caspase-1): marker via orthology, IEA based on Casp3 (Rno)
- Lgr4 (Leucine-rich repeat-containing G protein-coupled receptor 4): implicated via orthology, IEA based on RXFP2 (Hsa)
- Ilp4 (Insulin-like peptide 4): implicated via orthology, IEA based on INSL3 (Hsa), Insl3 (Mmu)
- Alp1 (Alkaline phosphatase 1): implicated via orthology, IEA based on PHO8 (Sce)
- Alp2 (Alkaline phosphatase 2): implicated via orthology, IEA based on PHO8 (Sce)
- Alp12 (Alkaline phosphatase 12): implicated via orthology, IEA based on PHO8 (Sce)
- sona (sol narae): implicated via orthology, IEA based on Adamts16 (Rno)
- AnxB10 (Annexin B10): marker via orthology, IEA based on Anxa5 (Rno)
- HtrA2 (HTRA2-related serine protease): marker via orthology, IEA based on Htra2 (Rno)
- Alp5 (Alkaline phosphatase 5): implicated via orthology, IEA based on PHO8 (Sce)
- AnxB9 (Annexin B9): marker via orthology, IEA based on Anxa5 (Rno)
- InR (Insulin-like receptor): marker via orthology, IEA based on Igf1r (Rno)
- Alp8 (Alkaline phosphatase 8): implicated via orthology, IEA based on PHO8 (Sce)
- pnr (pannier): implicated via orthology, IEA based on GATA4 (Hsa)
- Lgr3 (Leucine-rich repeat-containing G protein-coupled receptor 3): implicated via orthology, IEA based on RXFP2 (Hsa)
- Alp6 (Alkaline phosphatase 6): implicated via orthology, IEA based on PHO8 (Sce)
- Hsf (Heat shock factor): marker via orthology, IEA based on Hsf1 (Rno)
- Alp10 (Alkaline phosphatase 10): implicated via orthology, IEA based on PHO8 (Sce)
- Alp4 (Alkaline phosphatase 4): implicated via orthology, IEA based on PHO8 (Sce)
- Decay (Death executioner caspase related to Apopain/Yama): marker via orthology, IEA based on Casp3 (Rno)
- stl (stall): implicated via orthology, IEA based on Adamts16 (Rno)
- Alp7 (Alkaline phosphatase 7): implicated via orthology, IEA based on PHO8 (Sce)
- Alp9 (Alkaline phosphatase 9): implicated via orthology, IEA based on PHO8 (Sce)
- Alp11 (Alkaline phosphatase 11): implicated via orthology, IEA based on PHO8 (Sce)
- phu (phurba tashi): implicated via orthology, IEA based on PHO8 (Sce)
- AnxB11 (Annexin B11): marker via orthology, IEA based on Anxa5 (Rno)
- Alr (Augmenter of liver regeneration): marker via orthology, IEA based on Gfer (Rno)
- Kdm5 (Lysine demethylase 5): marker via orthology, IEA based on Kdm5a (Rno)
- Drice (Death related ICE-like caspase): marker via orthology, IEA based on Casp3 (Rno)

Further genes annotated to more specific terms (4):
CG15818 hbn lectin-22C Pph13

Disease: cryptorchidism
A developmental defect in which a TESTIS or both TESTES failed to descend from high in the ABDOMEN to the bottom of the SCROTUM. Testicular descent is essential to normal SPERMATOGENESIS which requires temperature lower than the BODY TEMPERATURE. Cryptorchidism can be subclassified by the location of the maldescended testis.
Identifier: DOID:11383
Synonyms: Abdominal Cryptorchidism; Bilateral Cryptorchidism; Cryptorchidism, Unilateral Or Bilateral; Cryptorchism; Inguinal Cryptorchidism; Undescended Testes
Parent terms: is a disorder of sexual development; is a testicular disease
Child terms with annotated genes: 3MC syndrome 2 (2); frontonasal dysplasia 2 (2)
